Curated Gene Ontology annotations of one organism
Evidence codes: ISS sequence or structural similarity

4-hydroxyphenylacetate decarboxylase activity (molecular function, GO:0043722)
- hpdB (4-hydroxyphenylacetate decarboxylase glycyl radical subunit): enables, ISS
- hpdC (4-hydroxyphenylacetate decarboxylase small subunit): enables, ISS

glycyl-radical enzyme activating activity (molecular function, GO:0043364)
- hpdA (4-hydroxyphenylacetate decarboxylase activating enzyme): enables, ISS

Organism: Clostridioides difficile CD196
